Gene set: 20460173-ImmPortChemokines
Species: Homo sapiens
Database: Harmonizome dataset GeneSigDB Published Gene Signatures
Study: PMID:20460173
Link: http://genesigdb.org/genesigdb/signaturedetail.jsp?signatureId=20460173-ImmPortChemokines
Set type: PubMedID
Association: gene-PubMedID associations by PubMedID of publication reporting gene signature
Measurement: association by data aggregation

Genes (97):
- SBDS (SBDS ribosome maturation factor)
- SLIT1 (slit guidance ligand 1)
- SEMA4G (semaphorin 4G)
- CCL27 (C-C motif chemokine ligand 27)
- CTSG (cathepsin G)
- CX3CL1 (C-X3-C motif chemokine ligand 1)
- CCL5 (C-C motif chemokine ligand 5)
- CCL11 (C-C motif chemokine ligand 11)
- RNASE2 (ribonuclease A family member 2)
- CCL4L2 (C-C motif chemokine ligand 4 like 2)
- XCL1 (X-C motif chemokine ligand 1)
- CXCL14 (C-X-C motif chemokine ligand 14)
- FGF10 (fibroblast growth factor 10)
- CCL3L1 (C-C motif chemokine ligand 3 like 1)
- SEMA3G (semaphorin 3G)
- PPBP (pro-platelet basic protein)
- TYMP (thymidine phosphorylase)
- CCL2 (C-C motif chemokine ligand 2)
- CCL24 (C-C motif chemokine ligand 24)
- DEFA3 (defensin alpha 3)
- CCL16 (C-C motif chemokine ligand 16)
- FGF2 (fibroblast growth factor 2)
- CCL8 (C-C motif chemokine ligand 8)
- SEMA3E (semaphorin 3E)
- CCL20 (C-C motif chemokine ligand 20)
- CCL22 (C-C motif chemokine ligand 22)
- CXCL16 (C-X-C motif chemokine ligand 16)
- CMA1 (chymase 1)
- CCL23 (C-C motif chemokine ligand 23)
- SEMA3C (semaphorin 3C)
- PF4 (platelet factor 4)
- PROK2 (prokineticin 2)
- C3 (complement C3)
- CCL17 (C-C motif chemokine ligand 17)
- EDN2 (endothelin 2)
- CXCL3 (C-X-C motif chemokine ligand 3)
- CXCL12 (C-X-C motif chemokine ligand 12)
- SEMA6C (semaphorin 6C)
- CCL7 (C-C motif chemokine ligand 7)
- CCL4 (C-C motif chemokine ligand 4)
- SAA2 (serum amyloid A2)
- CCL19 (C-C motif chemokine ligand 19)
- SEMA4F (ssemaphorin 4F)
- XCL2 (X-C motif chemokine ligand 2)
- PF4V1 (platelet factor 4 variant 1)
- CCN1 (cellular communication network factor 1)
- C5 (complement C5)
- SEMA4C (semaphorin 4C)
- SEMA3F (semaphorin 3F)
- CXCL2 (C-X-C motif chemokine ligand 2)
- HTN3 (histatin 3)
- CCL14 (C-C motif chemokine ligand 14)
- DEFB104B (defensin beta 104B)
- CCL18 (C-C motif chemokine ligand 18)
- SEMA3B (semaphorin 3B)
- EDN1 (endothelin 1)
- CXCL8 (C-X-C motif chemokine ligand 8)
- CCL13 (C-C motif chemokine ligand 13)
- CCL25 (C-C motif chemokine ligand 25)
- CCL21 (C-C motif chemokine ligand 21)
- DEFA1B (defensin alpha 1B)
- SEMA3A (semaphorin 3A)
- CXCL1 (C-X-C motif chemokine ligand 1)
- LECT2 (leukocyte cell derived chemotaxin 2)
- CKLF (chemokine like factor)
- SEMA6A (semaphorin 6A)
- CXCL5 (C-X-C motif chemokine ligand 5)
- SEMA7A (semaphorin 7A (JohnMiltonHagen blood group))
- CXCL17 (C-X-C motif chemokine ligand 17)
- TNC (tenascin C)
- SEMA5B (semaphorin 5B)
- SEMA4A (semaphorin 4A)
- SLIT2 (slit guidance ligand 2)
- SEMA6B (semaphorin 6B)
- SEMA6D (semaphorin 6D)
- SEMA4B (semaphorin 4B)
- DEFA5 (defensin alpha 5)
- CXCL11 (C-X-C motif chemokine ligand 11)
- DEFB4B (defensin beta 4B)
- SAA1 (serum amyloid A1)
- CCL15 (C-C motif chemokine ligand 15)
- SEMA4D (semaphorin 4D)
- DEFB103B (defensin beta 103B)
- CCL3 (C-C motif chemokine ligand 3)
- DEFB1 (defensin beta 1)
- CXCL13 (C-X-C motif chemokine ligand 13)
- CCL26 (C-C motif chemokine ligand 26)
- SEMA5A (semaphorin 5A)
- CXCL6 (C-X-C motif chemokine ligand 6)
- SEMA3D (semaphorin 3D)
- CXCL10 (C-X-C motif chemokine ligand 10)
- PLAU (plasminogen activator, urokinase)
- CCL1 (C-C motif chemokine ligand 1)
- CCL28 (C-C motif chemokine ligand 28)
- EDN3 (endothelin 3)
- CXCL9 (C-X-C motif chemokine ligand 9)
- CAMP (cathelicidin antimicrobial peptide)
